catalytic activity
Arabidopsis thaliana, Gene Ontology annotations

Catalysis of a biochemical reaction at physiological temperatures. In biologically catalyzed reactions, the reactants are known as substrates, and the catalysts are naturally occurring macromolecular substances known as enzymes. Enzymes possess specific binding sites for substrates, and are usually composed wholly or largely of protein, but RNA that has catalytic activity (ribozyme) is often also regarded as enzymatic.

Identifier: GO:0003824
Synonyms: enzyme activity
Parent terms: is a molecular_function
Child terms with annotated genes: cyclase activity (39); oxidoreductase activity (1442); transferase activity (3650); hydrolase activity (3050); lyase activity (362); isomerase activity (501); ligase activity (238); demethylase activity (38); peptidoglycan muralytic activity (1); catalytic activity, acting on a protein (2815); catalytic activity, acting on a nucleic acid (850); deacylase activity (52); non-ribosomal peptide synthetase activity (1)
Aspect: molecular function
Further genes annotated only to more specific terms: 8445
Evidence codes: IEA electronic annotation; IMP mutant phenotype

Genes annotated directly (1):
- DWF1 (cell elongation protein / DWARF1 / DIMINUTO (DIM)): enables, IMP PMID:9761794

Genes annotated directly: enables, IEA (395):
4CL1, 4CL2, 4CL3, 4CL5, 4CL8, AAT, ABA3, ACL, ACL5, ACLB-1, ACLB-2, ACOS5, ACS1, ACS11, ACS12, ACS2, ACS4, ACS5, ACS6, ACS7, ACS8, ACS9, ADC1, ADC2, ADCL,
AIM1, ALL1, ALP, APR1, APR2, APR3, APTX, ARP, ASP1, ASP2, ASP3, ASP4, ASP5, AT1G01880, AT1G02270, AT1G03210, AT1G06990, AT1G08940, AT1G09935, AT1G11800, AT1G12050, AT1G13635, AT1G13820, AT1G15970, AT1G16350,
AT1G18090, AT1G19480, AT1G20480, AT1G20490, AT1G20500, AT1G21440, AT1G22170, AT1G24090, AT1G29630, AT1G30660, AT1G30910, AT1G31220, AT1G31500, AT1G31530, AT1G33320, AT1G34380, AT1G36280, AT1G48800, AT1G48820, AT1G48860, AT1G50110, AT1G52510, AT1G52750, AT1G60230, AT1G70080,
AT1G71250, AT1G72090, AT1G73875, AT1G75090, AT1G75200, AT1G75230, AT1G77060, AT1G77370, AT1G78210, AT1G79470, AT1G80360, AT1G80850, AT2G01220, AT2G04570, AT2G13840, AT2G17850, AT2G20270, AT2G20420, AT2G21045, AT2G21420, AT2G24560, AT2G24990, AT2G25370, AT2G25870, AT2G26130,
AT2G26135, AT2G26750, AT2G26800, AT2G30220, AT2G30310, AT2G31540, AT2G31550, AT2G33160, AT2G35840, AT2G37690, AT2G38240, AT2G38660, AT2G38740, AT2G39670, AT2G40250, AT2G42990, AT2G43180, AT2G45300, AT2G48030, AT3G01410, AT3G05170, AT3G05190, AT3G05600, AT3G07930, AT3G10840,
AT3G12040, AT3G12290, AT3G12710, AT3G14390, AT3G16370, AT3G16700, AT3G18500, AT3G19630, AT3G21530, AT3G23940, AT3G25660, AT3G26115, AT3G27610, AT3G29110, AT3G29190, AT3G30841, AT3G43750, AT3G45310, AT3G45460, AT3G45480, AT3G45490, AT3G45560, AT3G45570, AT3G45580, AT3G47830,
AT3G48425, AT3G50520, AT3G50880, AT3G51000, AT3G51270, AT3G52050, AT3G53100, AT3G53910, AT3G54270, AT3G54970, AT3G58560, AT3G58580, AT4G02340, AT4G02850, AT4G02860, AT4G04957, AT4G05160, AT4G09520, AT4G10750, AT4G12740, AT4G12830, AT4G15940, AT4G15955, AT4G15960, AT4G16800,
AT4G17260, AT4G18440, AT4G19010, AT4G19670, AT4G20200, AT4G20210, AT4G24340, AT4G24350, AT4G26790, AT4G28410, AT4G28940, AT4G30900, AT4G33070, AT4G33180, AT4G34840, AT4G36050, AT4G36390, AT4G36530, AT4G39955, AT5G01320, AT5G03430, AT5G03880, AT5G04120, AT5G06580, AT5G07360,
AT5G08300, AT5G08415, AT5G10920, AT5G11350, AT5G11880, AT5G17380, AT5G20500, AT5G22100, AT5G22620, AT5G22810, AT5G23250, AT5G26110, AT5G26680, AT5G27410, AT5G37350, AT5G37560, AT5G42150, AT5G42170, AT5G44630, AT5G44680, AT5G44720, AT5G45950, AT5G45960, AT5G48110, AT5G51080,
AT5G53050, AT5G54130, AT5G55050, AT5G57970, AT5G58330, AT5G60250, AT5G63290, AT5G63380, ATBCAT-5, ATHAL3B, ATNTH1, ATSPO11-1, ATTPS6, BCAT-1, BCAT-2, BCAT3, BCAT4, BCAT7, BIO2, c-NAD-MDH1, c-NAD-MDH2, c-NAD-MDH3, CCT1, CCT2, CKX1,
CKX2, CKX3, CKX4, CKX5, CKX6, CKX7, CNX2, CNX5, COAD, CSR1, D-CDES, D2HGDH, DCI1, DES-1-LIKE, DME, DML1, DML2, DML3, ECHID, ELO3, EMB2729, EMB3127, ERA1, F2KP, FAAH,
FAS4, FHIT, FUM1, FUM2, GA1, GATB, GLIP1, GLIP2, GLIP3, GLIP4, GLN1.3, GLN1;4, GLN1;5, GRXC1, GRXC2, GrxC5, GS2, GSH1, GSR 1, GSR2, GSTZ1, GSTZ2, HAL3A, HINT 2, HINT3,
HINT4, HIT3, ICL, IMS1, IMS2, iPGAM1, iPGAM2, ISPD, LIP1, MAM1, MAML-4, MDH, MES10, MES19, MES3, MES4, MES5, MES6, MES7, MES8, MES9, MFP2, MGL, MLS, mMDH1,
mMDH2, MTN1, MTO1, NIT1, NIT2, NIT3, NIT4, NMNAT, NodGS, NRS/ER, NTH2, OGG1, OPCL1, OXP1, P5CS1, P5CS2, PAL1, PAL2, PAL3, PAL4, PDC2, PDC3, pde194, PECT1, PGGT-I,
PGM, PHYLLO, PLDALPHA1, PLDALPHA2, PLDALPHA3, PLDBETA1, PLDBETA2, PLDDELTA, PLDEPSILON, PLDGAMMA1, PLDGAMMA2, PLDGAMMA3, PLDP1, PLDP2, PMDH1, PMDH2, RGTB1, RGTB2, RHL2, RXF26, SBE2.1, SBE2.2, SEH, SPDS1, SPDS2,
SPDS3, SPO11-2, SPP1, SPP2, STR18, TPS1, TPS10, TPS11, TPS12, TPS13, TPS2, TPS3, TPS4, TPS5, TPS7, TPS8, TPS9, TS1, UVH3, ZWI
